Organism: Xenopus tropicalis
Source: Alliance of Genome Resources disease annotations
Evidence codes: IEA electronic annotation

Associated genes (1):
- pdgfrb (platelet-derived growth factor receptor, beta polypeptide): implicated via orthology, IEA based on Pdgfrb (Mmu)

Disease: severe nonproliferative diabetic retinopathy
Identifier: DOID:8946
Synonyms: high risk non proliferative diabetic retinopathy; severe NPDR
Parent terms: is a background diabetic retinopathy
